# molybdenum cofactor deficiency type C

Organism: Homo sapiens
Source: Alliance of Genome Resources disease annotations
Evidence codes: IAGP association of genotype and phenotype

A molybdenum cofactor deficiency that has material basis in homozygous mutation in the GPHN gene on chromosome 14q23.

Associated genes (1):
- GPHN (gephyrin): implicated, IAGP

Identifier: DOID:0111166
Synonyms: combined deficiency of sulfite oxidase, xanthine dehydrogenase and aldehyde oxidase type C; MOCODC; MOCOD type C; molybdenum cofactor deficiency complementation group C; sulfite oxidase deficiency due to molybdenum cofactor deficiency type C
Parent terms: is a molybdenum cofactor deficiency
